# GGAUCAG

Organism: Gallus gallus
Source: miEAA, miRBase Seed family mature

microRNAs (1):
- gga-miR-1715-5p
